Organism: Saccharomyces cerevisiae S288C
Source: Saccharomyces Genome Database phenotype annotations

Genes whose perturbation gives this phenotype (30):
- AFT1 (DNA-binding transcription factor AFT1): null, homozygous diploid, competitive growth PMID:16738548
- AIM26 (Aim26p): null, homozygous diploid, competitive growth PMID:16738548
- ARO2 (bifunctional chorismate synthase/riboflavin reductase): null, homozygous diploid, competitive growth PMID:16738548
- BCK1 (mitogen-activated protein kinase kinase kinase BCK1): null, homozygous diploid, competitive growth PMID:16738548
- CCR4 (CCR4-NOT core exoribonuclease subunit CCR4): null, homozygous diploid, competitive growth PMID:16738548
- CHS7 (Chs7p): null, homozygous diploid, competitive growth PMID:16738548
- CLA4 (serine/threonine protein kinase CLA4): null, homozygous diploid, competitive growth PMID:16738548
- COG6 (Golgi transport complex subunit COG6): null, homozygous diploid, competitive growth PMID:16738548
- COG8 (Golgi transport complex subunit COG8): null, homozygous diploid, competitive growth PMID:16738548
- CSG2 (mannosylinositol phosphorylceramide synthase regulatory subunit): null, homozygous diploid, competitive growth PMID:16738548
- EAF7 (Eaf7p): null, homozygous diploid, competitive growth PMID:16738548
- ECM33 (Ecm33p): null, homozygous diploid, competitive growth PMID:16738548
- ELM1 (serine/threonine protein kinase ELM1): null, homozygous diploid, competitive growth PMID:16738548
- FPS1 (Fps1p): null, homozygous diploid, competitive growth PMID:16738548
- GDA1 (guanosine diphosphatase): null, homozygous diploid, competitive growth PMID:16738548
- IDP1 (isocitrate dehydrogenase (NADP(+)) IDP1): null, homozygous diploid, competitive growth PMID:16738548
- IMP21 (Imp21p): null, homozygous diploid, competitive growth PMID:16738548
- LDB7 (Ldb7p): null, homozygous diploid, competitive growth PMID:16738548
- RIC1 (Ric1p): null, homozygous diploid, competitive growth PMID:16738548
- RPL20A (60S ribosomal protein eL20 RPL20A): null, homozygous diploid, competitive growth PMID:16738548
- SLT2 (mitogen-activated serine/threonine-protein kinase SLT2): null, homozygous diploid, competitive growth PMID:16738548
- SSD1 (mRNA-binding translational repressor SSD1): null, homozygous diploid, competitive growth PMID:16738548
- SUR1 (mannosylinositol phosphorylceramide synthase catalytic subunit SUR1): null, homozygous diploid, competitive growth PMID:16738548
- SWI4 (SBF complex DNA-binding subunit SWI4): null, homozygous diploid, competitive growth PMID:16738548
- THR1 (homoserine kinase): null, homozygous diploid, competitive growth PMID:16738548
- TRS85 (Trs85p): null, homozygous diploid, competitive growth PMID:16738548
- VPS52 (Vps52p): null, homozygous diploid, competitive growth PMID:16738548
- VPS74 (Vps74p): null, homozygous diploid, competitive growth PMID:16738548
- YJR018W: null, homozygous diploid, competitive growth PMID:16738548
- YPK1 (serine/threonine protein kinase YPK1): null, homozygous diploid, competitive growth PMID:16738548

Phenotype: resistance to chemicals: decreased (melphalan)
Parent terms: is a resistance to chemicals: decreased
